Type I diabetes mellitus
Homo sapiens, miEAA, miRPathDB KEGG mature

microRNAs (4):
- hsa-miR-148a-3p
- hsa-miR-152-3p
- hsa-miR-6750-5p
- hsa-miR-6822-5p
